Organism: Homo sapiens
Source: Enrichr library Rummagene signatures
Set type: gene sets mined from supplementary tables of open-access papers
Resource: https://rummagene.com/

Labelled down (49):
- FAM53B (family with sequence similarity 53 member B)
- SBK1 (SH3 domain binding kinase 1)
- FAM47E (family with sequence similarity 47 member E)
- ORAI1 (ORAI calcium release-activated calcium modulator 1)
- ACHE (acetylcholinesterase (Yt blood group))
- MPP7 (MAGUK p55 scaffold protein 7)
- TFRC (transferrin receptor)
- SEMA6C (semaphorin 6C)
- PCBP4 (poly(rC) binding protein 4)
- HES1 (hes family bHLH transcription factor 1)
- SNAI3 (snail family transcriptional repressor 3)
- SMTN (smoothelin)
- KCNJ11 (potassium inwardly rectifying channel subfamily J member 11)
- NEURL1 (neuralized E3 ubiquitin protein ligase 1)
- WNK2 (WNK lysine deficient protein kinase 2)
- RASL12 (RAS like family 12)
- TEAD3 (TEA domain transcription factor 3)
- UPB1 (beta-ureidopropionase 1)
- MIB2 (MIB E3 ubiquitin protein ligase 2)
- ABTB2 (ankyrin repeat and BTB domain containing 2)
- KLHL25 (kelch like family member 25)
- PPP1R3F (protein phosphatase 1 regulatory subunit 3F)
- ZNF784 (zinc finger protein 784)
- NPHP1 (nephrocystin 1)
- PKDCC (protein kinase domain containing, cytoplasmic)
- PPP1R3C (protein phosphatase 1 regulatory subunit 3C)
- FHL3 (four and a half LIM domains 3)
- HSPA1A (heat shock protein family A (Hsp70) member 1A)
- HSF1 (heat shock transcription factor 1)
- SH3RF3 (SH3 domain containing ring finger 3)
- ADAMTSL5 (ADAMTS like 5)
- PROB1 (proline rich basic protein 1)
- MLF1 (myeloid leukemia factor 1)
- DOK7 (docking protein 7)
- ZNF787 (zinc finger protein 787)
- FAM78A (family with sequence similarity 78 member A)
- PPP1R16A (protein phosphatase 1 regulatory subunit 16A)
- CLUH (CLUH binding protein of NUMT mRNA)
- ACSL6 (acyl-CoA synthetase long chain family member 6)
- SLC45A3 (solute carrier family 45 member 3)
- ARX (aristaless related homeobox)
- HEXIM2 (HEXIM P-TEFb complex subunit 2)
- RBM38 (RNA binding motif protein 38)
- SPEG (striated muscle enriched protein kinase)
- MPST (mercaptopyruvate sulfurtransferase)
- CITED4 (Cbp/p300 interacting transactivator with ED-rich tail 4)
- MACROD1 (mono-ADP ribosylhydrolase 1)
- TNK2 (tyrosine kinase non receptor 2)
- FAM47E-STBD1 (FAM47E-STBD1 readthrough)

Set: PMC9355502-Table 4.xlsx-SR DOWN - Leading Edge-Leading Edge In Order
Study: PMC9355502
